GO term: outer kinetochore
Species: Schizosaccharomyces pombe
Database: Gene Ontology annotations
Description: The region of a kinetochore most external to centromeric DNA; this outer region mediates kinetochore-microtubule interactions.
Identifier: GO:0000940
Synonyms: condensed chromosome outer kinetochore; condensed nuclear chromosome outer kinetochore; outer kinetochore of condensed chromosome; outer kinetochore of condensed nuclear chromosome
Parent terms: is a protein-containing complex; part of kinetochore
Child terms with annotated genes: MIS12/MIND type complex (4); Ndc80 complex (4); DASH complex (10); Knl1/Spc105 complex (2)
Aspect: cellular component
Evidence codes: IBA biological aspect of ancestor; IDA direct assay; ISS sequence or structural similarity

Genes annotated directly (11):
- alp7 (kinetochore-associated protein Alp7): part of, IDA (existence overlaps mitotic M phase) PMID:14742702
- nnf1 (MIS12/MIND complex subunit Nnf1): part of, IDA (existence overlaps mitotic M phase) PMID:36705602
- bub1 (protein kinase Bub1): part of, ISS
- spc25 (Ndc80 complex subunit Spc25): part of, IDA (existence overlaps mitotic M phase) PMID:36705602
- dam1 (DASH complex subunit Dam1): part of, IDA (existence overlaps mitotic prophase) PMID:16079915; IDA (existence overlaps mitotic metaphase) PMID:16079915; IDA (existence overlaps mitotic M phase) PMID:36705602
- spc7 (outer kinetochore KNL network protein, KNL-1 family member, blinkin, Spc7): part of, IDA (existence overlaps mitotic M phase) PMID:36705602; IBA
- dad1 (DASH complex subunit Dad1): part of, IDA PMID:16079915
- ndc80 (protein Ndc80): part of, IDA PMID:11553715; IDA (existence overlaps mitotic M phase) PMID:36705602
- mis12 (MIS12/MIND complex Mis12): part of, IDA (existence overlaps mitotic M phase) PMID:36705602
- nsk1 (Clp1-interacting, microtubule plus-end binding Nsk1): part of, IDA (existence overlaps mitotic metaphase) PMID:22065639; IDA (existence overlaps mitotic anaphase) PMID:22065639; IDA (existence overlaps mitotic prometaphase) PMID:22065639
- alp14 (microtubule polymerase alp14): part of, IDA PMID:11432827

Further genes annotated to more specific terms (13):
- ask1 (DASH complex subunit Ask1)
- dad2 (DASH complex subunit Dad2)
- dad3 (DASH complex subunit Dad3)
- dad4 (DASH complex subunit Dad4)
- dad5 (DASH complex subunit Dad5)
- duo1 (DASH complex subunit Duo1)
- mis13 (MIS12/MIND complex Mis13/Dsn1)
- mis14 (MIS12/MIND complex Mis14/Nsl1)
- nuf2 (protein Nuf2)
- sos7 (protein sos7)
- spc19 (DASH complex subunit Spc19)
- spc24 (protein Spc24)
- spc34 (DASH complex subunit Spc34)
